# stellate

Organism: Homo sapiens
Source: Harmonizome dataset GeneRIF Biological Term Annotations
Set type: biological term
Association: gene-biological term associations from literature-supported statements describing functions of genes
Measurement: association by literature curation

Genes (167):
TGFB1, RUNX2, GAD1, SP7, AGER, CCN2, HTR2A, PDGFRB, IL17A, CYP2S1, HHIP, MAPK8, AGTR1, SERPINE2, JAK1, JAK2, CD274, SNAI1, SMAD3, KLRK1, TNFRSF1B, AHR, MIR195, SERPINH1, MTAP,
GLI1, JUN, STAT3, TNC, MT2A, PDGFB, LEPR, S1PR3, MIR221, FASLG, IFNA1, NGFR, CXCL16, MIR21, MAT2A, TNFRSF10C, WNT1, STX2, FOS, CD44, CELSR3, ENG, SHH, RBP1, ACE,
REG3A, CCL5, SKIL, ADM, CCR5, LRAT, WNT3A, ADAMTS13, BCL2, MIR429, PTK2, BMP2, CX3CL1, MTNR1A, ACKR5, MMP2, EDN1, RAC1, TLR3, DEFA1, TLR4, TNFSF10, AZIN1, TGFB2, SLC12A2,
NOTCH3, ZNF267, BAMBI, NR1I2, ETS1, PROK1, NR1D1, SPP1, EGFR, FMOD, IL33, MIR222, PIN1, AKT1, MIR33A, ITGB1, PLIN3, PTGS2, MAPK7, SEPTIN4, CDKN1B, CDH2, CCL21, TNFRSF10D, GPC3,
RIGI, MIR210, DICER1, CXCL8, PPARG, NTRK1, RTN4, TGFA, MMP1, MME, NGF, PDGFRA, CYGB, ITGAV, CCNE1, HIF1A, AGT, CTNNB1, FAT1, TGFBR2, MIR181B1, HABP2, IFNG, SMAD2, MMP9,
MAT2B, LGALS1, CCL2, THBS2, FSCN1, MARCKS, TGFBI, PLIN2, LGALS3, CXCL12, COL1A1, ITGB3, TNFRSF1A, TGFBR1, SFRP1, TERT, FGFR1, PTGER4, S1PR1, ADAM17, GJB1, SMAD4, GATA4, PNPLA3, IFNB1,
SP1, GLG1, F2R, HSF1, ADAM12, RHOA, HTR6, TNFRSF10B, RSPO2, CXCR4, F2RL1, TNFRSF10A, NFKB1, GH1, EP300, FGF2, IL13RA2
